endothelial cell proliferation
Homo sapiens, Harmonizome dataset GO Biological Process Annotations 2025

The multiplication or reproduction of endothelial cells, resulting in the expansion of a cell population. Endothelial cells are thin flattened cells which line the inside surfaces of body cavities, blood vessels, and lymph vessels, making up the endothelium. (Gene Ontology, GO_0001935)

Link: http://amigo.geneontology.org/amigo/term/GO:0001935
Set type: biological process
Association: gene-biological process associations from curated gene annotations
Measurement: association by literature curation

Genes (22):
BMPER HMOX1 THAP1 PROK2 BMP4 NRARP NOX5 ANGPT4 LOXL2 TEK ERN1 SEMA5A CALCA DLG1 PROK1 ACVRL1 PRKX TGFBR1 BMPR2 XBP1 CD34 ITGB1BP1
